platelet
Homo sapiens, Harmonizome dataset GeneRIF Biological Term Annotations

Set type: biological term
Association: gene-biological term associations from literature-supported statements describing functions of genes
Measurement: association by literature curation

Genes (478):
ABAT, ABCB1, ABCC4, ABL1, ACKR1, ACTR2, ACTR3, ADAM17, ADAMTS13, ADD1, ADIPOQ, ADORA2A, ADRA2A, ADRB2, AGT, AKT1, AKT3, ALB, ALOX12, ALOX15, ALOX15B, ALOX5, ALOX5AP, ANGPT1, AP3B1,
APOB, APOH, APP, AQP7, ARF6, ARG2, ASXL1, ATP2A2, ATP2A3, ATP2B4, AVPR1A, AXL, BACE1, BAX, BDNF, BGLAP, BIRC7, BLOC1S2, BMP6P1, BSG, C4B, CALM1, CALR, CAPN1, CASP3,
CASQ1, CBL, CBLB, CCL13, CCL2, CCL5, CD109, CD151, CD177, CD226, CD24, CD36, CD40, CD40LG, CD47, CD55, CD63, CD9, CD99, CDC42, CEL, CES1P1, CFH, CFTR, CHRNA7,
CIB1, CISD2, CLEC1B, CLEC2A, CLNS1A, CLU, COL1A1, COL3A1, COL4A3, CR1, CREB1, CRLF2, CRP, CSF1, CSK, CSNK2A1, CTSG, CTTN, CX3CL1, CXCL12, CXCL16, CXCL8, CXCR4, CYBB, CYP2C19,
CYP2C9, CYP3A4, CYTH2, DAAM1, DAB2, DCD, DEL22Q11.2, DIAPH1, DKK3, DMD, DNM1L, DNM3, DOK1, DOK2, DOK3, DUSP2, EDN1, EFNB1, EGR1, ELANE, ENPP3, ENPP4, ENTPD1, EPHA4, EPHB1,
F10, F11, F11R, F12, F13A1, F13B, F2, F2R, F2RL3, F3, F5, F7, F8, F9, FBLN1, FCER2, FCGR1A, FCGR2A, FCGR2B, FERMT3, FGA, FGB, FGF2, FGG, FLI1,
FLNA, FLT1, FN1, FOXP3, FTO, FYB1, GAB1, GALNT4, GAS6, GATA1, GFI1B, GJA4, GJD4, GNA11, GNAI1, GNAQ, GNB3, GP1BA, GP1BB, GP5, GP6, GP9, GPT, GRB2, GRK2,
GSK3A, GSK3B, GSN, HBA1, HBS1L, HDAC6, HGF, HLA-DRB1, HMGB1, HMOX1, HNRNPUL1, HPS4, HRG, HSPA5, HSPB1, HSPB2, HTATIP2, HTR1A, HTR2A, HTR3A, ICAM1, IGF1, IGF1R, IL10, IL13,
IL17A, IL1A, IL1B, IL1R1, IL33, IL5, IL6, ILK, INPP5D, INS, INSR, IQGAP2, IRAG1, IRS1, ITGA2, ITGA2B, ITGAM, ITGB1, ITGB2, ITGB3, ITPA, ITPR1, JAK2, JAM3, JUN,
KIT, KNG1, LAMB1, LAT, LEP, LGALS1, LGALS8, LPA, LRP1, LRP8, LRRK2, LTA, LTA4H, LTC4S, LYN, MAOA, MAOB, MAPK1, MAPK14, MAPK3, MAPK8, MAPT, MEIS1, MERTK, MET,
MIR320B1, MIR96, MMP1, MMP2, MMP3, MMRN1, MPL, MSN, MTHFR, MTOR, MYB, MYD88, MYH10, MYH9, MYL2, MYLK, MYLK2, NBEAL2, NCEH1, NCF1C, NCF2, NCKIPSD, NFATC2, NFE2, NFKB1,
NFKBIA, NOS1, NOS2, NOS3, NOX1, NOX5, NPC1, NPPC, NR1H3, NR1I2, NR3C1, NR4A3, OLR1, OPHN1, ORAI1, OXT, P2RX1, P2RY1, P2RY12, P2RY14, P2RY2, PAFAH1B1, PAK1, PAK2, PALLD,
PARVB, PAWR, PCTP, PDE3A, PDE5A, PDGFA, PDGFB, PDGFC, PDGFRA, PDIA2, PDIA3, PDPN, PEAR1, PECAM1, PF4, PHB1, PHB2, PI4K2A, PIK3C2B, PIK3CA, PIK3CB, PIK3CG, PIK3R1, PIP4K2A, PKD2,
PLA2G2A, PLA2G4A, PLAU, PLAUR, PLCG2, PLD1, PLD2, PLSCR1, PON1, PPARD, PPBP, PPBPP1, PPIL2, PPP1R12A, PREX1, PRKAA1, PRKAA2, PRKACA, PRKACG, PRKCA, PRKCD, PRKCE, PRKCH, PRKCQ, PRKCZ,
PRKD1, PRKG1, PRNP, PROC, PROS1, PSG5, PTAFR, PTGER3, PTGER4, PTGIR, PTGS1, PTGS2, PTK2, PTK2B, PTPN11, PTPN6, PTPRJ, PWAR4, RAB27B, RAC1, RAP1A, RAP1B, RAP1GAP2, RAP2B, RAPGEF1,
RAPGEF3, RASGRP2, RELA, RELN, RGS18, RGS2, RHD, RHOG, ROCK1, RPS6KB1, RTN3, RUNX1, S100A9, S1PR2, SAA1, SCGB1A1, SELE, SELP, SELPLG, SEMA3A, SEMA4D, SEPTIN4, SEPTIN8, SERPINC1, SERPINE1,
SERPINE2, SERPINF1, SERPINF2, SERPINH1, SF3B1, SHC1, SIRPA, SLC18A2, SLC6A4, SLC8A1, SLCO2B1, SLIT2, SLPI, SNAP23, SPP1, SRA1, SRC, SRF, ST3GAL4, STAT3, STIM1, STMN1, STX2, STXBP5, SVIL,
SYK, TAC1, TACR1, TACR3, TAL1, TBXA2R, TFF2, TFR2, TGFB1, THBS1, THPO, TIMP4, TLN1, TLR1, TLR2, TLR4, TLR9, TMSB4X, TNF, TNFSF10, TNFSF13, TNFSF18, TNNI3, TRAF2, TREML1,
TRIM33, TRPC1, TRPC4, TRPV1, TSPAN9, TUBB1, TYRO3, UBASH3B, UNC13D, VAMP7, VAMP8, VASP, VCAM1, VDR, VEGFA, VIM, VIP, VIPAS39, VPS33B, VTN, VWF, WASF1, WASF2, WNT3A, XYLT2,
YWHAG, YWHAZ, ZDHHC21
